Organism: Sus scrofa
Source: Gene Ontology annotations
Aspect: biological process
Evidence codes: IBA biological aspect of ancestor

Genes annotated directly: involved in, IBA (8):
- A0A286ZLI7
- AZGP1 (alpha-2-glycoprotein 1, zinc-binding)
- ULBP1 (UL16 binding protein 1)
- LOC100521998 (retinoic acid early transcript 1E-like)
- A0A287B6K9
- K7GLN3
- LOC106508817 (retinoic acid early transcript 1E-like)
- A0A287A642

GO term: antigen processing and presentation of endogenous peptide antigen via MHC class I via ER pathway, TAP-independent
The process in which an antigen-presenting cell expresses a peptide antigen of endogenous origin on its cell surface in association with an MHC class I protein complex following intracellular transport via a TAP-independent ER pathway. The peptide is typically a fragment of a larger endogenous protein which has been degraded within the cell and becomes associated with the MHC class I molecule in the ER following transport from the cytosol via a TAP-independent pathway. Class I here refers to classical class I molecules.
Identifier: GO:0002486
Synonyms: endogenous peptide antigen processing and presentation via MHC class I via ER pathway, TAP-independent; TAP-independent antigen processing and presentation of endogenous peptide antigen via MHC class I via ER pathway; TAP-independent endogenous peptide antigen processing and presentation via MHC class I via ER pathway
Parent terms: is a antigen processing and presentation of endogenous peptide antigen via MHC class I via ER pathway
